# SOX1 (SRY-box transcription factor 1)

Organism: Homo sapiens
Source: ChEA3 tissue library, circulatory
Content: genes co-expressed with the factor in samples of this tissue

Co-expressed genes (300):
POU3F2, HOXA13, SNAI3, SOD2P1, HOXC11, STXBP5L, HOXD13, MANBA, RP11-296O14.2, ST6GALNAC5, PTPRN, CHCHD4P5, DLEC1P1, AC004945.1, GABRA5, GABRQ, CTD-2278B20.1, TENM4, RP11-49I11.3, IFNE, KRT8P46, HOXC12, SLC22A3, RP11-1J11.1, AF224669.3,
TRHDE, RP11-613M10.8, AC124312.1, LRP1B, RP11-17P16.2, COL11A1, LAMC2, SCN2A, RP11-170N16.2, NALCN, NTN3, ARSI, H3P26, SNX25, POU3F3, SNRPCP4, RP11-478L17.1, RP11-541M12.3, RP11-491H9.3, SARDH, SERPINB7, ACTG1P18, ONECUT2, NOVA2, RP11-10G15.4,
PHB1P13, ITM2BP1, AC007312.3, COQ10BP2, RP11-299A16.1, PTGES3P5, CTD-2110K23.1, RP11-235P11.1, RP11-176H8.1, RP11-486G15.1, ANKRD30BL, SMG1P6, LSM1P1, KRT19P2, PITX2, BEND3P3, RBMX2P1, BLID, CDHR5, MOCOS, ZNF805, RPL7L1P9, RP11-5N19.3, RP11-208G20.3, RP11-402L5.2,
CHCHD3P2, VGF, XYLT2, NKX2-3, FCF1P10, HOXD10, ADAMTSL1, VPS50, SLC22A13, CTB-20D2.1, PRDX3P4, NOTCH2, SCN9A, MTCL3, RP11-956A19.1, SLC7A5P2, SLC9A7, RTL1, SUMO2P14, KCNK13, PABPC4L, LRRC37A15P, VAT1L, AF011889.5, TAS2R50,
GNG10P1, SHC3, CSPG4, PHB1P2, RP11-49I11.2, GOLGA3, OR4F14P, YBX1P8, SAMD11P1, RPL12P20, KCNMA1, HSPD1P14, RP11-465I4.3, XYLT1, NBAS, RP11-797J4.1, DSE, RP11-121C1.1, ANTXR2, UBE2CP1, CHSY3, PCNAP1, RP11-545M17.2, RP11-231C14.5, AC096949.1,
NEO1, RP11-180P8.5, KRT18P12, KLHL36, ELP1, ELOBP3, RP11-169K17.2, BCHE, RP11-357J22.1, IFNA1, ZNF460, WBP1LP10, ZNF877P, RNF128, AL355480.2, ITGA4, RPS3P2, AC109631.1, CADPS, SLC25A39P1, RP11-81B10.2, YTHDF1P1, CTD-2269E23.4, ENPP7P1, ZNF75A,
ADCY9, EDEM3, EGFEM1P, FLNA, TAS1R3, RPL23AP36, NTS, RP4-700A9.1, HTR7, BRINP3, SKOR2, PHKA1, LRP11, ZFHX3, RP11-435I3.1, CLTCL1, PRICKLE2, HS3ST3A1, XRCC4, PTK7, RP11-588D3.1, FAT1, PKD1, SMYD3, DSG2,
RPL23AP33, RP11-467J12.3, ZSCAN20, SLC12A8, KRTAP19-8, STPG4, KCNG1, GALNT18, ABTB3, EMC1, CTBP2P8, P2RX1, ATR, SLC2A3P1, RP11-792A8.3, RP5-979D14.1, AC007279.2, AC010740.1, DEFB106B, RP11-184I16.3, SBF1, UBA6, KLHL11, PRR13P1, FIBCD1,
WDR86, CTD-2375G15.1, RP11-689J19.1, JTBP1, RGS21, AC006195.2, AC108059.4, LRFN5, CTC-830E23.1, ATG7, CYP51A1, RP11-809N8.6, LMBRD2, ASCC3, RBPMS2P1, TBC1D19, PLEC, FP325331.1, HMGN1P12, ACOX1, AP004289.1, YBX1P7, AF131215.1, AC067940.1, RP11-344L13.1,
MZT1P1, GAMTP2, GCN1, SEC23A, AC011406.2, CLPB, UVSSA, AL031601.5, TTC39CP1, SLURP1, PHB1P12, RPL5P16, ZNF69, SLC26A1, ADAMTS16, SLC24A3, RP11-815I22.1, RP11-395C17.1, PTPRS, IARS1, AC003989.4, HS3ST4, H3P4, RAB5CP1, RP11-474L23.3,
AC006994.1, RXFP4, NBEA, SYDE2, CAND1, RP11-180P8.4, COL12A1, RP3-522J7.5, SOCS6, CCNJP2, RP11-10L12.1, RP11-815D16.1, OSTN, DZIP1L, OR6L2P, AC171558.3, RP5-865E18.2, RPL5P2, IGF2R, IL21, OR4A19P, FAM204CP, INVS, ABCC4, RP11-346C16.2,
MDN1, POLHP1, PRDX2P3, STUM, RPS29P26, TLN1, EPGN, RP11-720N19.1, RP11-293K19.1, MRPL57P8, DGKI, MKRN5P, PLXNA1, RP11-56L13.4, ANKRD61, USP9X, SP8, TAS2R31, STT3B, RP11-723O4.6, SLC35F5, RPL7AP61, SLC30A5, LRIG1, GRIA3
